# Menarche

Organism: Homo sapiens
Source: Harmonizome dataset dbGAP Gene-Trait Associations
Set type: trait
Association: gene-trait associations curated from genetic association studies
Measurement: genetic association by data aggregation from genome-wide association and other genetic association studies

The first MENSTRUAL CYCLE marked by the initiation of MENSTRUATION. (Experimental Factor Ontology, EFO_0003930)

Genes (25):
MCM8, BRSK1, LIN28B, UIMC1, RXRG, SKOR2, ZNF483, CCDC85A, CRTC1, GAB2, BEGAIN, TRIM66, RBM6, KLHDC8B, FTO, KDM3B, SYCP2L, PHF21A, EEFSEC, LRP1B, OLFM2, ECE2, SLC14A2, RORA, IQCH
